# cell surface receptor signaling pathway

Organism: Caenorhabditis elegans
Source: Gene Ontology annotations
Aspect: biological process
Further genes annotated only to more specific terms: 318
Evidence codes: IBA biological aspect of ancestor; IEA electronic annotation; IMP mutant phenotype; TAS traceable author statement

The series of molecular signals initiated by an extracellular ligand binding to a receptor located on the cell surface. The pathway ends with regulation of a downstream cellular process, e.g. transcription.

Genes annotated directly (5):
- pdfr-1 (Calcitonin receptor-like protein 1): involved in, IMP PMID:18390545; IEA
- cav-2 (Caveolin-2): involved in, TAS PMID:10559886
- tol-1 (TIR domain-containing protein): involved in, TAS PMID:11516642
- mpk-1 (Mitogen-activated protein kinase mpk-1): involved in, IBA
- trf-1 (TNF Receptor Associated Factor (TRAF) homolog): involved in, IBA

Genes annotated directly: involved in, IEA (8):
cfz-2 dhrr-1 lat-1 lat-2 mig-1 mom-5 seb-3 sli-1

Identifier: GO:0007166
Synonyms: cell surface receptor linked signal transduction; cell surface receptor linked signaling pathway; cell surface receptor linked signalling pathway
Parent terms: is a signal transduction
Child terms with annotated genes: immune response-regulating cell surface receptor signaling pathway (1); enzyme-linked receptor protein signaling pathway (151); glutamate receptor signaling pathway (7); Notch signaling pathway (24); smoothened signaling pathway (2); integrin-mediated signaling pathway (5); Toll signaling pathway (1); Wnt signaling pathway (36); cytokine-mediated signaling pathway (5); lipopolysaccharide-mediated signaling pathway (1); Roundabout signaling pathway (1); purinergic nucleotide receptor signaling pathway (5); netrin-activated signaling pathway (10); collagen-activated signaling pathway (1); neurotrophin signaling pathway (1); semaphorin-plexin signaling pathway (6); extrinsic apoptotic signaling pathway (1); cell surface receptor signaling pathway via STAT (3); chemical synaptic transmission, postsynaptic (66)
